kinase binding
Homo sapiens, Harmonizome dataset GO Molecular Function Annotations 2015

Interacting selectively and non-covalently with a kinase, any enzyme that catalyzes the transfer of a phosphate group. (Gene Ontology, GO_0019900)

Link: http://amigo.geneontology.org/amigo/term/GO:0019900
Set type: molecular function

Genes (491):
ABI2, ABL1, ACE, ACSL3, ACTA2, ACTB, ACVRL1, ADAM10, ADAM9, ADCY6, ADIPOR1, ADRA2A, AKAP7, AKT1, ANK2, ANKRD2, AP1B1, AP2A1, AP2A2, APC, APPL1, ARHGEF7, ARRB1, ARRB2, ATF2,
ATF7, ATG13, ATP1A1, AURKA, AVPR1A, AVPR1B, AXIN1, AXIN2, BAD, BAG5, BARD1, BCAR1, BCL10, BCL2L1, BCL2L14, BORA, BRAF, BRSK1, BRSK2, BTG1, C1QBP, CAB39, CACNB3, CACNB4, CACUL1,
CADPS, CAMK2N1, CAMK2N2, CASP9, CAV1, CAVIN2, CAVIN3, CCDC88A, CCNA1, CCNA2, CCNB1, CCNB2, CCNB3, CCNC, CCND1, CCND2, CCND3, CCNE1, CCNH, CCNK, CCNL1, CCNL2, CCNQ, CCNT1, CCNT2,
CCNY, CCNYL1, CD226, CD24, CD3E, CD4, CD8A, CDC25A, CDC25B, CDC25C, CDC37, CDC42, CDC6, CDK5R1, CDK5RAP1, CDK5RAP2, CDK5RAP3, CDKN2A, CDKN2B, CDKN2C, CDKN2D, CEBPA, CEP152, CEP250, CEP43,
CEP68, CHEK2, CHIA, CHP1, CIMAP3, CLTC, CNPPD1, CNTLN, CPAP, CRY1, CSPG4, CTNNB1, CTNND1, CYLD, DAB2IP, DACT1, DACT2, DACT3, DAXX, DBF4B, DCX, DGKQ, DIRAS1, DIXDC1, DLG1,
DNM1, DOK7, DPYSL2, DSP, DUSP12, DUSP19, DUSP2, DVL1, EEF1A1, EEF1A2, EEF2, EGFR, ELAVL1, ELP2, EMP2, EPHA1, ERRFI1, EXOC2, FAF1, FAS, FBXO5, FBXO7, FBXW5, FER, FEZ1,
FGR, FLNA, FOXM1, FOXO3, FZD5, GATA6, GCSAM, GDF3, GFAP, GHR, GLRX3, GNAT1, GOLGA2, GPRC5B, GRB2, GRB7, GRK5, GSK3A, GSK3B, GSTP1, GTF2I, GYS1, HDAC4, HDAC5, HDAC7,
HDAC9, HIF1A, HINT1, HNRNPA0, HSP90AB1, HSPB1, IBTK, IFNAR2, IGBP1, IGSF9B, IKBKB, IL12RB2, IL31RA, ILK, IQGAP1, IRS1, IRS2, ITGAV, ITGB1, ITGB1BP1, ITGB2, JAK2, JAKMIP1, JAKMIP2, JAKMIP3,
JTB, JUP, KAT2B, KCNA5, KCNQ1, KIF11, KIF13B, KIF14, KIF20A, KIZ, KSR1, LAT, LATS1, LAX1, LCK, LDB3, LDHB, LIMS1, LIPE, LLGL1, LSM2, MACROH2A1, MAD2L2, MAML1, MAP2K1,
MAP2K3, MAP2K4, MAP2K6, MAP2K7, MAP3K1, MAP3K11, MAP3K12, MAP3K13, MAP3K2, MAP3K5, MAP4K2, MAPK1, MAPK4, MAPK6, MAPK7, MAPK8IP1, MAPK8IP2, MAPK8IP3, MAPK9, MAPKAP1, MAPKAPK2, MAPKAPK3, MAPKAPK5, MAPT, MARCKS,
MARVELD3, MAVS, MEF2A, MICAL2, MIDN, MLKL, MOB1B, MOB4, MS4A2, MSH2, MSN, MVP, MYH6, NBEA, NBR1, NCS1, NEFH, NEK6, NEK9, NFATC1, NOD2, NPM1, NPR1, NSF, PAK1,
PAK2, PARD3, PARD6A, PARK7, PARN, PARP1, PARP16, PAX6, PDCD10, PDE3B, PDGFRB, PDLIM5, PDPK1, PEBP1, PER1, PER2, PER3, PFKFB1, PFKFB2, PFKL, PFKM, PGAM1, PICK1, PIK3IP1, PIN1,
PINK1, PIP5K1A, PIWIL1, PJA2, PKD1, PKIA, PKN1, PKP2, PLCG1, PLEK, PLK1, POLA1, PPEF2, PPP1CB, PPP1CC, PPP1R12A, PPP1R15A, PPP2R5A, PRC1, PRDX3, PRKAA1, PRKAB1, PRKACA, PRKAG1, PRKAG2,
PRKAG3, PRKAR1A, PRKAR1B, PRKAR2A, PRKAR2B, PRKCB, PRKCSH, PRKCZ, PRKN, PRKRIP1, PRPSAP1, PTEN, PTK2, PTK2B, PTPN1, PTPN2, PTPN22, PTPN23, PTPN6, PTPRC, PTPRJ, PTPRK, PTPRR, PXN, RAB11FIP2,
RAB13, RAB8A, RAC1, RACGAP1, RACK1, RAD54L2, RAD9A, RAF1, RAPGEF2, RARA, RASGRP3, RB1, RB1CC1, RELA, RFFL, RGCC, RGS14, RHEB, RHOD, RICTOR, RNF138, RPS19, RPS3, RPS6, RPS6KA3,
RPS6KA4, RPTOR, RYR2, SASH1, SCN5A, SDC4, SFN, SGO1, SHC1, SHC2, SHC3, SHC4, SHTN1, SIRT1, SIT1, SKAP1, SKI, SLC12A4, SLC12A7, SLC22A8, SLC2A1, SMAD1, SMAD3, SNAI1, SNAP91,
SOCS1, SORBS1, SOX9, SP100, SPAG16, SPAG9, SPDYA, SPDYC, SPRED1, SPRED2, SPRY2, SQSTM1, SRC, SRCIN1, SREBF1, STAT3, STING1, STK11IP, STK38, STK39, STRADA, STUB1, STX17, STX1A, STX1B,
STXBP1, SUFU, SV2A, SYK, SYN1, TAB1, TAOK2, TAX1BP1, TBC1D14, TBL2, TCF3, TCF7L2, TDG, TEX14, TFPT, TGFBR2, THY1, TICAM1, TIRAP, TNFAIP3, TNIP1, TNIP2, TNNI3, TOLLIP, TOM1L1,
TOM1L2, TOP2A, TOP2B, TP53, TP73, TPCN2, TPR, TPRKB, TPX2, TRADD, TRAF2, TRAF3, TRAF4, TRAF6, TRAP1, TRIB1, TRIB2, TRIB3, TRIP6, TRPV4, TSKS, TTN, TWF2, UBQLN1, UGT1A10,
UGT1A7, ULK1, USF1, USP37, UTRN, VDAC1, WAS, WDCP, WWC1, WWC2, WWC3, YWHAG, YWHAZ, ZBTB4, ZC3HC1, ZFP36
